Organism: Homo sapiens
Source: Probes & Drugs

Targets (6):
- HSD17B10 (hydroxysteroid 17-beta dehydrogenase 10): biochemical pActivity 4.5
- MAPT (microtubule associated protein tau): biochemical pActivity 4.97
- KDM4E (lysine demethylase 4E): biochemical pActivity 4.55
- AMPC: biochemical pActivity 5.55
- ALDH1A1 (aldehyde dehydrogenase 1 family member A1): biochemical pActivity 4.65
- HPGD (15-hydroxyprostaglandin dehydrogenase): biochemical pActivity 4.5

Compound: WAY-345669
